# Diamond-Blackfan anemia 18

Organism: Rattus norvegicus
Source: Alliance of Genome Resources disease annotations
Evidence codes: IEA electronic annotation

A Diamond-Blackfan anemia that has material basis in heterozygous mutation in the RPL18 gene on chromosome 19q13.33.

Associated genes (1):
- Rpl18 (ribosomal protein L18): implicated via orthology, IEA based on RPL18 (Hsa)

Identifier: DOID:0111896
Synonyms: DBA18; RPL18-RELATED CONDITION; RPL18-related Diamond-Blackfan anemia
Parent terms: is a autosomal dominant disease; is a Diamond-Blackfan anemia
